Acinetobacter bereziniae: curated Gene Ontology annotations
Source: UniProt-GOA
Evidence codes: ISS sequence or structural similarity

cytoplasm (cellular component, GO:0005737)
- gyrB (DNA gyrase subunit B): located in, ISS
